Organism: Candida albicans SC5314
Source: Gene Ontology annotations
Aspect: cellular component
Evidence codes: IEA electronic annotation

Genes annotated directly (2):
- CAALFM_C104090CA (uncharacterized protein): part of, IEA
- CAALFM_C302260CA: part of, IEA

Further genes annotated to more specific terms (12):
CAALFM_C101820CA CAALFM_CR02970CA CAALFM_C107280CA CAALFM_CR05560WA CAALFM_C404120CA KIN28 BUR2 CAALFM_C210700CA TFB3 CAALFM_C201490CA CAALFM_C306550CA CAALFM_C600640CA

GO term: nuclear cyclin-dependent protein kinase holoenzyme complex
Cyclin-dependent protein kinase (CDK) complex found in the nucleus.
Identifier: GO:0019908
Parent terms: is a cyclin-dependent protein kinase holoenzyme complex; is a nuclear protein-containing complex
Child terms with annotated genes: transcription factor TFIIH holo complex (10); cyclin/CDK positive transcription elongation factor complex (4)
